regulation of nuclear division
Homo sapiens, Harmonizome dataset GO Biological Process Annotations 2015

Any process that modulates the frequency, rate or extent of nuclear division, the partitioning of the nucleus and its genetic information. (Gene Ontology, GO_0051783)

Link: http://amigo.geneontology.org/amigo/term/GO:0051783
Set type: biological process

Genes (148):
ANAPC1 ANAPC10 ANAPC11 ANAPC2 ANAPC4 ANAPC5 ANAPC7 ANLN APC ATM AURKA AURKAIP1 BECN1 BMP4 BMP7 BORA BTC BUB1 BUB1B BUB3 CALR CAMK2B CAV2 CCDC8 CD28
CDC16 CDC20 CDC23 CDC25C CDC26 CDC27 CDC42 CDC6 CDK13 CENPE CENPF CHEK1 CHMP1A CHMP1B CHMP2A CHMP2B CHMP4B CHMP4C CHMP5 CIT CSNK2A1 CSNK2A2 CUL3 CUL7 CUL9
DAPK3 DAZL DLGAP5 DMRT1 DRD3 EDN1 EDN3 EGF EPGN EREG ESPL1 FBXO43 FBXO5 FGF8 FGFR2 FGFR3 FZR1 GPR3 HORMAD1 HOXA13 IGF1 IGF1R IGF2 IL1A IL1B
INS INSR KIF11 KIF20B KLHL22 KNTC1 L3MBTL1 LIF LRP5 MAD1L1 MAD2L1 MAD2L1BP MAD2L2 MAP9 MOS MSH2 MSX1 MSX2 MTBP NANOS2 NEK2 NEK6 NEUROG1 NME6 NPM2
NSMCE2 NUSAP1 OBSL1 OSM PDCD6IP PDE3A PDGFB PDGFRB PDXP PHIP PIN1 PIWIL2 PKMYT1 PLCB1 PLK1 PPP1R9B PRDM9 PRKAR1A PRMT5 PSMG2 PTEN RAD1 RB1 RCC1 RGCC
RPS6KA2 SH2B1 SIRT2 SMC5 STIL TEX14 TGFA TGFB1 TNF TOM1L1 TOM1L2 TPR TTK UBE2B UBE2C UBE2D1 UBE2E1 VPS4B WEE2 WNT4 WNT5A ZNF207 ZW10
